GO term: fertilization
Species: Xenopus tropicalis
Database: Gene Ontology annotations
Description: The union of gametes of opposite sexes during the process of sexual reproduction to form a zygote. It involves the fusion of the gametic nuclei (karyogamy) and cytoplasm (plasmogamy).
Identifier: GO:0009566
Synonyms: syngamy
Parent terms: is a reproductive process; part of sexual reproduction
Child terms with annotated genes: single fertilization (36)
Aspect: biological process
Evidence codes: IEA electronic annotation; ISS sequence or structural similarity

Genes annotated directly (4):
- nell2 (neural EGFL like 2): acts upstream of or within, ISS
- ovch1 (ovochymase 1): acts upstream of or within, IEA
- ovch2 (ovochymase 2): acts upstream of or within, IEA
- tmprss15 (transmembrane serine protease 15): acts upstream of or within, IEA

Further genes annotated to more specific terms (36):
- acr.2 (acrosin gene 2)
- astl (astacin-like metallo-endopeptidase (M12 family))
- cecr2 (CECR2, histone acetyl-lysine reader)
- iftap (intraflagellar transport associated protein)
- izumo1 (izumo sperm-oocyte fusion 1)
- izumo1.2 (sperm-oocyte fusion 1 gene 2)
- LOC100487305 (acrosin)
- LOC100487784 (acrosin)
- LOC100490933 (acrosin)
- LOC100494768 (zona pellucida sperm-binding protein 4)
- LOC100497024 (brain-specific serine protease 4)
- LOC100497408 (acrosin)
- LOC101732810 (acrosin)
- LOC101733280 (acrosin)
- LOC105947920 (uncharacterized LOC105947920)
- LOC108647852 (acrosin)
- LOC116411577 (acrosin-like)
- LOC116411715 (acrosin-like)
- LOC116412122
- spa17 (sperm autoantigenic protein 17)
- spaca6 (sperm acrosome associated 6)
- spam1 (sperm adhesion molecule 1 (PH-20 hyaluronidase, zona pellucida binding))
- tmem81 (transmembrane protein 81)
- trim36 (tripartite motif containing 36)
- trpc2 (transient receptor potential cation channel subfamily C member 2)
- trpc3 (transient receptor potential cation channel, subfamily C, member 3)
- trpc6 (transient receptor potential cation channel, subfamily C, member 6)
- XB5723326 (novel trypsin family protein)
- XB5759208 (protein brambleberry-like)
- XB5892359 (provisional ortholog of acrosin)
- zp2 (zona pellucida glycoprotein 2)
- zp3 (provisional ortholog of zona pellucida glycoprotein 3)
- zp3.2 (zona pellucida glycoprotein 3 gene 2)
- zp4 (zona pellucida glycoprotein 4)
- zp4.2 (zona pellucida glycoprotein 4, gene 2)
- zpbp2 (zona pellucida binding protein 2)
